microRNA set: Asap3
Species: Mus musculus
Database: miEAA, miRTarBase mature

microRNAs (15):
mmu-miR-129-1-3p mmu-miR-129-2-3p mmu-miR-1896 mmu-miR-3105-3p mmu-miR-3967 mmu-miR-466d-5p mmu-miR-466i-5p mmu-miR-466k mmu-miR-466l-5p mmu-miR-466n-5p mmu-miR-5121 mmu-miR-669d-5p mmu-miR-669n mmu-miR-679-5p mmu-miR-758-3p
